tRNA modification
Bos taurus, Gene Ontology annotations

The covalent alteration of one or more nucleotides within a tRNA molecule to produce a tRNA molecule with a sequence that differs from that coded genetically.

Identifier: GO:0006400
Parent terms: is a tRNA processing; is a RNA modification
Child terms with annotated genes: tRNA wobble base modification (25); tRNA dihydrouridine synthesis (3); tRNA threonylcarbamoyladenosine modification (5); charged-tRNA amino acid modification (2); tRNA methylation (30); tRNA pseudouridine synthesis (9); wybutosine biosynthetic process (4); tRNA thio-modification (7); tRNA methylthiolation (2); tRNA acetylation (1); mitochondrial tRNA modification (9); regulation of translational initiation by tRNA modification (1)
Aspect: biological process
Evidence codes: IBA biological aspect of ancestor; IEA electronic annotation; ISS sequence or structural similarity

Genes annotated directly (6):
- QNG1 (Q-nucleotide N-glycosylase 1): involved in, IBA
- WDR4 (WD repeat domain 4): involved in, ISS; IBA
- THG1L (tRNA-histidine guanylyltransferase 1 like): involved in, IEA; ISS
- METTL1 (methyltransferase 1, tRNA methylguanosine): involved in, IEA; ISS
- QTMAN (queuosine-tRNA mannosyltransferase): involved in, ISS; IBA
- THUMPD1 (THUMP domain containing 1): involved in, IEA; IBA

Genes annotated directly: involved in, IEA (14):
QTRT2, TRUB1, SARS1, TYW2, CDK5RAP1, TRMT9B, OSGEP, DTWD1, TRIT1, DTWD2, AARS1, GTPBP3, QTRT1, CDKAL1

Further genes annotated to more specific terms (62):
NSUN3, METTL6, MTO1, TRMT10C, DUS3L, DPH3, MTFMT, LAGE3, WDR6, METTL2A, FTSJ1, CTU1, TRMU, PUS10, PUS3, TRMT6, NSUN2, ELP1, TARBP1, KTI12, ALKBH1, TRMT13, TRUB2, SEPSECS, TRMT10B,
OSGEPL1, URM1, DUS1L, CTU1B, ELP2, THUMPD2, DALRD3, CTU2, ADAT2, PUS1, TRMT10A, ALKBH8, TYW1, TRMT44, MPST, ELP3, ELP5, TRDMT1, TRMT61B, TYW3, TYW5, ELP4, PUS7, MOCS3, TRMT5,
BCDIN3D, YRDC, DUS2, ELP6, HSD17B10, GON7, RPUSD4, TRMT61A, RPUSD1, RPUSD2, THUMPD3, NAT10
